Pyridoxine deficiency
Homo sapiens, Enrichr library Rare Diseases AutoRIF ARCHS4 Predictions

Set type: genes associated with a disease
Resource: https://amp.pharm.mssm.edu/geneshot/

Genes (200):
C4BPA, APOC1, CFHR3, BHMT2, MLXIPL, ABCC6, SLCO1B1, SERPINA11, HSD17B6, HAO1, C2orf72, CYP2C18, CFI, MAOB, ACSM5, INHBC, ABCB11, ORM1, FGG, ACSM2B, G6PC1, PAH, APOC4-APOC2, UGT2B7, ACOX2,
CYP2E1, SLC10A1, HPR, TFR2, NR1H4, CYP2B6, HPD, CYP2C8, F13B, PCYT2, FMO5, TMPRSS6, SERPINA1, ACOT12, CYP2A6, GYS2, PROC, CFHR2, CYP2C9, UGT2B15, BAAT, UGT2B10, AADAC, ADH4, ADH1C,
ADH6, SELENOP, RGN, PCK2, RP4-608O15.3, SLC39A14, CYP4A11, FETUB, PLG, AMDHD1, UGT2B4, FTCD, C8A, GLYATL1, POR, SAA4, FGB, TM4SF5, AGT, ABCG5, HPN, UGT1A4, KNG1, MST1P2, HGD,
UGT1A3, PLA2G12B, UGT1A1, CFHR5, ENTPD5, UROC1, SERPINF2, EHHADH, SLC38A3, GBP7, KLKB1, A1BG, SERPIND1, ALDH4A1, DPYS, EPHX1, SARDH, SLC2A2, KHK, C3P1, RBP4, ARG1, HYAL1, MTND4P20, VTN,
APOA5, SERPINA4, ORM2, AFM, MBL2, PGLYRP2, SERPINA10, AKR1C4, HNF4A, CYP4F2, UGT1A9, ASL, CPB2, GJB1, GNMT, CFHR4, GLYCTK, FGA, C5, SLC22A7, MTARC2, PC, ASGR1, SLC25A47, C4B,
BHMT, CFHR1, SERPINC1, TAT, ADH1A, SDS, SEC16B, CYP8B1, PON1, ASGR2, AOX1, SLC22A1, GCKR, ANG, CFB, NR1I2, AGXT2, ITIH4, HABP2, CPN2, F11, HP, C8B, TMEM176A, RP5-966M1.6,
GLYAT, PLGLB2, APOC2, ALB, AMBP, HGFAC, PIPOX, APOF, F7, ABCG8, MST1, OTC, LPA, C6, ITIH1, F9, MAT1A, CYP4A22, SERPINA7, SHMT1, A1CF, ACSM2A, C9, APCS, FMO3,
TF, PRODH2, MASP2, C2, RBP5, TDO2, FGL1, ABCB4, ITIH3, ITIH2, ANGPTL3, SLC28A1, NAT2, C3, CYP2D6, AGXT, APOC3, HRG, C4A, HAO2, F2, APOH, HPX, F12, PCK1
